# mantle zone of VTTh

Organism: Mus musculus
Source: Enrichr library Allen Brain Atlas
Set type: genes expressed above or below the brain average in a brain structure
Resource: http://www.brain-map.org/

Up-regulated or higher (301):
Abhd12b Acot1 Acot4 Acsm5 Actl9 Adamts15 Adamts19 Adarb1 Adarb2 Adgrf1 Adgrf5 Adra2b Agfg1 Alk Amn Amotl1 Ankrd34c Arhgap29 Asf1a Atm Avpi1 Axin2 B3galt2 Bace2 Bcl7c
Bnipl Bok Bpifb3 Btbd16 Btc C16ORF96 C1ql2 C21ORF91 C2ORF88 C4ORF51 Cachd1 Cacna1c Cacna1g Calcb Camk2d Cavin4 Cbln2 Cbln4 Ccdc136 CCDC169-SOHLH2 Ccdc85a Ccno Cd44 Cd93 Cel
Cemip2 Cenpp Ces5a Chst2 Clec10a Clmn Clvs2 Cnksr3 Creg1 Crlf1 Gip Ctla4 Ctnnd1 Ctrc Ctsf Cxcl5 Cyp7b1 Dagla Dcakd Ddx4 Cit Dipk1c Disp3 Dpy19l2 Dusp12
Eef1akmt2 Eif5a Eml3 Hlf Epha1 Epha2 Ero1b F2r Fam110b Fam20c Fbxl21 Fbxl8 Fem1c Fgf16 Fkbp10 Fryl Fyco1 Fzd5 Gabra4 Gabra5 Gabrd Gbp6 Gbx2 Rgs16 Gdf11
Gdpd5 Gfra4 Ggps1 Ggt7 Ghdc Gjb3 Gjc1 Gnrh1 Gpc4 Gpha2 Gpr12 Gpr3 Gpr4 Grid2ip Grm1 Grxcr1 Gtf2h4 Gtf2ird1 Haus6 Hes3 Hmx3 Hs2st1 Hsf2bp Ifit2 Ift57
Igf2 Il1r1 Il5 Il9r Inpp4b Irag1 Irf2 Irf6 Kcna4 Kcnc2 Kcnj9 KIAA1804 Kitl Klhl25 Klk10 Klrb1 Kntc1 Kremen2 Krt27 Krt8 Lat Lef1 LHFP Lhfpl2 Lrrtm1
Lrtm2 Lss Lypd6 Lypd6b Mex3c Mfap3 Mical2 Mindy3 Mrps28 Myom1 Nans Ncapg Nell1 Nfkbil1 Nlrp4e Nt5dc3 Ntng1 Nudt13 Nup37 Oaz3 Opn3 OR2T8 Or4k2 Or52i2 Or6s1
Osbpl3 Osmr Otop3 Pakap Pcdha2 Pdcd1lg2 Pdp1 Pgm5 Phex Pias2 Pkdrej Pkp2 Plcb4 Plekhg1 Plin1 Pou4f3 Ppie Ppp1r27 Ppp2r5d Ppp4r4 Prc1 Prdm6 Prkcd Prox1 Pstpip1
Ptger3 Ptpn11 Ptpn3 Ptpn4 Rab37 Ramp3 Rasl10a Rasl11a Reep2 Rgs8 Rhbg Rims3 Rora Rpgr Rrad Rras2 Rsrc1 SAA2-SAA4 Samd5 Sash1 Scube2 Sec24d Sema5a Septin10 Serpinb2
Sfmbt2 Sh3bp5 Sh3d19 Shisa6 Shisa9 Shisal1 Sipa1l3 Sla2 Slamf6 Slc12a8 Slc22a2 Slc23a2 Slc25a41 Slc25a45 Slc29a1 Slc29a4 Slc35e4 Slc6a13 SLCO1B3 Slfnl1 Slitrk6 Snx29 Socs6 Spata4 Spock3
Sptlc2 Srgap1 Stag3 Stxbp6 Surf6 Syt9 Sytl3 Tacc3 Tafa4 Tanc1 Tbc1d22a Tbck Tcf7l2 Tdo2 Tdrd5 Teddm1a Th Tiam1 Tle1 Tnfrsf25 Tnnt1 Tph1 Tprg1 Trip13 Tsga13
Tspan14 Ttc19 Txk Ugt1a1 Ugt2a1 Unc13c Usp26 Usp51 Vac14 Vangl1 Vav3 Vps18 Vsig8 Vwa3b Wdr38 Wfdc1 Wnt5b Xylt2 Ybey Zbtb6 Zdhhc12 Zdhhc22 Zfp423 Zfp804a Zmat4
Zp3

Down-regulated or lower (300):
Abhd11, Acacb, Acp6, Adgra3, Adgrg3, Adhfe1, Adora3, Akr1b1, Akr1d1, Aldh16a1, Alppl2, Ankfn1, Anks3, Anks6, Ano9, Anxa9, Aox1, Apoc2, Arpc2, Art4, Artn, Asb5, Aste1, Atg16l2, Atp1b4,
Atp7b, Avpr1a, Bbox1, Bcr, Bean1, Birc3, Birc5, Bloc1s1, Bmp10, Bmpr1b, Boc, Btk, C16ORF54, C1galt1, C1ORF115, C2ORF50, C9ORF116, Calr3, Cand2, Capza3, Casc3, Cavin2, Ccdc126, Ccdc83, Ccdc86,
Ccl17, Ccnh, Cd274, Cdc42bpg, Cdkal1, Cdkl4, Ceacam19, Cela2a, Cep68, Cept1, Cetn3, Cfap68, Chek1, Chsy3, Cideb, Cimap1c, Cln6, Cnr1, Cox6a1, Cpt1a, Crtam, Crtap, Cxcl16, CXORF23, Cyp24a1,
DEFB116, Dennd3, Derl3, Dhh, Dip2c, Dlec1, Dnd1, Dpp3, DUSP13, Dynlt4, Eci2, Efhc2, Ehd4, Elf3, Erap1, Ern1, Etnk2, F7, Fank1, Fcf1, Fezf1, Fhad1, Fosl1, Fosl2, Foxl1,
Fst, Garin2, Garin5a, Gemin5, Gfi1, Ghrh, Gimap4, Gins1, Gjd4, Glb1l3, Golga5, Got1l1, Gpr45, Gpr6, Gpr62, Gpx1, Grem1, Grk4, Gspt2, Gucy2d, H1f2, H1f3, Hesx1, Hif1a, Hoxc13,
Hoxd8, Hpcal1, Hsd17b14, Hspa14, Ift27, Irgc, Itga10, Itga2b, Itpkc, Kcnip1, KIAA0101, KIAA1715, Klf11, Klk14, Klkb1, Krt73, Laptm4b, Lcorl, Leo1, Liph, Lmna, Lrit2, Lrrc36, Lrrc8a, Lsm3,
Ly9, Mab21l1, Map4k5, Mapk12, Marchf4, Mia2, Mif, Mlf1, Mospd1, Mospd3, Mrgprx3-ps, Mrps2, Mrps23, Myo10, Nagk, Ndufb4, Nmb, Noxo1, Npff, Tec, Nrg4, Nsun6, Nuak1, Nubp2, Nucb1,
Nudt16, Nynrin, Odad3, Or1d2, P2rx2, Pak4, Panx1, Panx3, Pag1, Pard3b, Parm1, Patl1, Pcdhb14, Pcmtd1, Pcsk9, Pdk4, Pfdn1, Pfkfb3, Pigf, PIH1D3, Pim3, Pinx1, Pjvk, Plscr4, Pou2af3,
Prkca, Prkci, Prlhr, Prmt3, Prps2, Psmf1, Ptch1, Ptgr1, Pygm, Qrich1, Radil, Rfc3, Rhoq, RNASET2, Rnf139, Rnf186, Rnf38, Rpap1, Rpp21, Rprd1b, Rtl5, Rubcnl, S100a10, Scpep1, Sema3a,
Sephs2, Sh3pxd2a, Slamf7, Slc26a8, Slc30a10, Slc33a1, Slc5a1, Slc5a11, Slc67a2, Slc68a1, Slc7a1, Slc7a5, Slpi, Smad5, Smpdl3a, Snapc1, Snx8, Sox5, Spr, Spryd4, Srbd1, Srgap3, St6galnac4, St8sia4, Stk11ip,
Stk40, Surf4, Sync, Syt5, Tac2, Tal2, Tap1, TAS2R40, TAS2R7, Tbl1x, Tbx3, Tcea3, Tcp11l1, Tekt1, Tex22, Tex261, Thtpa, Thumpd2, Tigd3, Tlr8, Tlx2, Tmed3, Tmem190, Tmem231, Tmtc1,
Tnpo1, Trappc2l, Trarg1, Trmt11, Trmt9b, Tsc22d1, Ttbk1, Ttk, Ttl, Tyms, Ubl5, Upk1b, Uso1, Utrn, Vegfd, Wasf3, Wdpcp, Wdr46, Xpnpep2, Zbtb24, Zbtb7c, Zc3h12c, Zfp346, Zfp879, ZNF799
